Organism: Homo sapiens
Source: Harmonizome dataset Pathway Commons Protein-Protein Interactions
Set type: interacting protein
Association: protein-protein associations from low-throughput or high-throughput protein-protein interaction data
Measurement: association by data aggregation

Genes (269):
NDUFAF3, GRPEL1, ECH1, PRPF3, DLD, TRUB2, ERAL1, CAND1, PYCR2, FLAD1, GRSF1, GAR1, NDUFS2, MRPL32, PA2G4, POLDIP2, DBT, NDUFA9, MRPS24, TWNK, STOML2, ERLIN2, NDUFA13, HNF4A, PDK3,
PMPCB, PUF60, MRPS22, MRPL14, MRPL39, MRPS27, ATAD3B, SLC25A12, HK1, MRPL24, MRPL43, SLC25A11, SLC25A1, MRPS23, AGK, RARS2, RPL22L1, ALDH1L2, ACOT9, MARCKSL1, PRPF8, ATP5F1C, METTL17, PRKAB1, MRPS34,
TOP1, RTCA, MRPS30, YME1L1, HADHA, GADD45GIP1, MRPL4, ACAD9, IMMT, FARS2, MRPS18B, PAXIP1, FASTKD1, MCAT, UQCRC2, TRMT10C, MRPS14, NSUN4, PHB1, IGF2BP2, MRPL37, AARS2, MRPL55, MRPL2, PARS2,
RPUSD3, NAA38, ATP5MG, MOV10, C1QBP, TARS2, APP, HNRNPDL, UQCRC1, DAP3, MRPS35, MRPS31, PNPT1, ETFA, DDX28, DDX23, MRPL17, TFB1M, MRPL40, UBC, PHB2, MTPAP, MRPS9, FASTKD2, POLRMT,
PCCB, LETM1, MRPL15, NUDT1, DNAJA3, PRP4K, NOA1, MRPL11, NME4, MRPL16, PGAM5, SLC25A4, SLC25A6, MRPL18, PRDX4, ALDH2, MRPS15, MRPS16, AFG3L2, MCCC2, NDUFS3, MRPL41, EFTUD2, MRPS21, MTG1,
SDHA, TFAM, TSR2, OXA1L, MRPS7, SLC25A3, AASS, MMUT, PRPF6, ALDH1B1, RPUSD4, MCC, SART1, MRM1, NGRN, MRRF, MRPL13, MRPL50, MRPL58, VARS2, VDAC1, MRPS5, NOC3L, SHMT2, COQ8A,
MCU, MRPS2, MALSU1, POLR1E, SFXN1, UQCRFS1, MRPS11, MRPL19, MRPL47, OAT, PRORP, HSPA1B, LAMTOR3, ATP5F1A, DHX30, CLPX, MRPL28, MMAB, HARS2, MRPL48, SSBP1, SMNDC1, TRIP6, ATG12, MRPL49,
PUSL1, MRPL54, ME2, MRPL20, PRPF4, COX4I1, MRPL21, HDHD5, DDX24, ATAD3A, PUS1, TXNL4A, MRPS25, SLC25A13, MRPL27, GTPBP10, MRPL1, RRP8, NDUFS8, KARS1, PRPF31, CD2BP2, SLC25A18, MRPL51, CUL2,
MRPL22, NTHL1, TMLHE, AP2M1, MTRES1, NDUFS1, HSD17B10, ISCA1, MSLN, ATP5PB, ACADVL, GLUD1, NIPSNAP1, MRPS17, PRDX5, SLIRP, ALDH18A1, NDUFV1, ABCB7, CUL1, SUCLA2, VDAC3, TNFRSF14, LRPPRC, TIMM21,
MRPL46, AIFM1, MTIF2, GLDC, MRPL3, SNRNP200, THNSL1, MRPS28, MRPS6, TEFM, PTCD3, MRPS18A, HECW2, PMPCA, MRPL10, RBFA, SLC25A10, SUPV3L1, YARS2, ECI1, ATP5PD, ATP5F1B, LONP1, MRPS10, MRPL12,
TP53, HSPD1, SARS2, MRPS26, CHCHD1, PTCD1, ZRANB2, CPT2, HSPA9, TUFM, MRPL44, USP39, SLC25A5, COPRS, SNRNP27, MRPL9, SNRNP40, DHX38, RCC1L

Set: RNMTL1
RNA methyltransferase like 1.  (NCBI Entrez Gene Database, 55178)
Link: http://www.ncbi.nlm.nih.gov/gene/55178
